# 22q11 Deletion Syndrome

Organism: Homo sapiens
Source: Enrichr library DisGeNET
Set type: genes associated with a disease
Resource: https://www.disgenet.org

Genes (21):
COMT, CXCR4, ARVCF, UFD1, ZDHHC8, SEC24C, HIRA, DGCR, JMJD1C, HAND2, HIC2, SNAI1, GP1BB, MIR185, PRODH, CHRD, DGCR8, TBX1, RREB1, FGF8, ATP2A2
